Organism: Homo sapiens
Source: Harmonizome dataset GO Biological Process Annotations 2025
Set type: biological process
Association: gene-biological process associations from curated gene annotations
Measurement: association by literature curation

Genes (52):
TLR2, PPM1B, TLR3, TLR4, RELB, RNF135, IFIH1, RIGI, IRF7, OAS2, TLR9, NLRC3, POLR3A, TRIM56, TLR8, OAS1, TRIM65, ARRDC4, OAS3, POLR3D, POLR3C, MORC3, PTPN11, FLOT1, STING1,
RIPK2, TRAF3, MAVS, PTPRS, POLR3F, HSP90AA1, IRF3, DHX9, ISG15, PYCARD, IRF1, RNF216, TOMM70, YY1, REL, TBK1, LILRB1, POLR3G, CACTIN, SIRPA, ZC3HAV1, TLR7, POLR3B, TIRAP, IRF5,
RIOK3, DDX3X

Set: regulation of interferon-beta production
Any process that modulates the frequency, rate, or extent of interferon-beta production. (Gene Ontology, GO_0032648)
Link: http://amigo.geneontology.org/amigo/term/GO:0032648
